PRDM8 (PR/SET domain 8)
Homo sapiens, ChEA3 tissue library, lymphatic

Content: genes co-expressed with the factor in samples of this tissue

Co-expressed genes (300):
ACTR5, KRABD3, B3GAT1, ZBTB49, IFT27, ZNF530, PARP6, NCAPH2, ZNF707, ZNF202, ANKZF1, LRRC56, SMYD5, PPP1R3F, CDK5RAP1, LRRC24, DMAP1, ZNF76, PDE6B, CCDC136, TJAP1, DERL1, NFRKB, MBD1, OPTN,
LDB1, APOBEC3H, ACAP1, PTPN23, MCF2, APBA3, NHEJ1, NAA80, INPP5E, MUTYH, MON1A, TMEM39B, LRRC23, SUPT20H, ZNF239, GRIPAP1, FANCE, MAP7D1, CTD-2369P2.10, ATRIP, TRAIP, HAUS8, ZNF213, ZNF653, SH3GL1P3,
RNF25, TRIM46, CCDC163, ADPGK, ARPC4-TTLL3, USP39, CCDC154, PRIMPOL, PARD6A, PCYOX1L, ZNF34, CNNM3, CIDECP1, TRAV8-2, FCHSD1, ANKRD23, RNF167, DBF4B, LMTK3, HERPUD2, STIMATE-MUSTN1, CPAP, ZFP37, SGSM3, PHEX,
JMJD6, IFFO1, TGFB1, AQP11, TDRD7, AKAP8, FAM107B, ESS2, TRAV16, NUP88, CAPRIN2, LL0XNC01-240C2.1, ZBTB17, RP11-793I11.1, RP11-343C2.11, RASGRP2, KRI1, DASS-397D15.4, MARS1, CMTR1, SLC4A1AP, TRIM62, TMCO6, KAT2B, ZCWPW1,
GGA3, PSME3, WDR4, TFAP2E, SUGP1, LYG1, ATG16L1, GRIN2C, ASH2LP1, CHTF18, LPCAT4, TMEM255A, MED24, ATP5MF-PTCD1, EIF1, CLASRP, TRMT2B, HPCAL1, ZNF274, NRBP1, POM121L1P, BST2, TACC3, AZIN2, OR7E22P,
METTL4, PSME1, TIMELESS, NMB, SLC26A11, TRAPPC1, TENT5C, IGHV4-34, C1orf50, PABPN1L, RP11-296A16.1, TMEM143, VAMP4, RPS16, XAB2, IGHV5-51, KLF6, RP11-578F21.6, MAN2B2, ZNF517, AUP1, MTRR, IGLV3-19, HERC5, RP11-119H12.4,
ZNF18, DALRD3, TTC13, TFPT, KRT72, PFN4, HTRA2, SYN1, PHF12, BCRP4, CNOT3, PSMC3IP, ATP6V1G2, FAM76B, RHOH, RP5-874C20.8, RP11-730G20.2, EPO, RP11-497J7.2, TH, INMT-MINDY4, AK4P3, MFGE8, S100A6, MYL2,
CEACAM21, RANGAP1, IGLVI-56, PLCG1, CH17-232I21.1, NDOR1, BRD1, ZNF35, RPL28, LINC03043, DDX24, ZNF622, RAF1, ZNF74, SREBF2, LIX1L, PSD, CUX2P1, CNTROB, IGLVVI-22-1, SPAG4, MAT2B, STX4, DEFB124, LIG1,
KCNQ4, SCAMP3, EFHB, GGT7, GFAP, TRIM11, ZNF212, UNC45B, AMPD1, PTPRN, ADAMTS7P1, SPMIP6, PYHIN1, GMEB2, FMNL1, RP11-146E13.5, CARMIL3, SAAL1, TEX264, RP11-561C5.7, LMF2, PLCH2, ZNF384, ZNF346, PTDSS1,
PRPF4, TOE1, RASGEF1C, ZNF45, SPOCK2, PDE4B, TAB1, NPBWR2, ILKAP, INTS8, ASIP, WNT3, FUBP1, PLEKHG4, BCORL1, DRC10, PRCC, FGF16, CGAS, RAVER1, RP11-793H13.10, KDM2A, RPUSD4, HCN2, PPP6R1,
IGLV8-61, WASHC3, TRIM9, SPIN2A, TBC1D10B, SIDT1, RP11-762I7.5, FRMPD4, TRNAU1AP, SAFB, KIF21B, POLR3D, PITPNM1, ILF3, IL15RA, AC068134.10, TSLIG2, KCTD5, BNIP3P11, AC006449.1, AC006449.2, ZBTB14, PAF1, ALOX5, OVGP1,
RASAL3, SLN, CACNB3, RP13-346H10.2, THYN1, LOC102724594, DERL3, WDR1, SNAPC4, TRA2A, PMF1-BGLAP, DDX23, ZFP69, RGS14, CIZ1, GGTLC2, REEP4, LRSAM1, PIGG, NEMP1, AC007192.4, IGLV5-52, IL12A, TOR2A, RP11-34P13.16
